Disease: Bifid tongue
Species: Homo sapiens
Database: DisGeNET, all sources
UMLS: C0266111
Class: Congenital Abnormality

Score 0.1 to 0.3 (23):
- ALX3 (ALX homeobox 3)
- DHCR7 (7-dehydrocholesterol reductase)
- DVL1 (dishevelled segment polarity protein 1)
- DVL3 (dishevelled segment polarity protein 3)
- FZD2 (frizzled class receptor 2)
- NEK1 (NIMA related kinase 1)
- ROR2 (ROR family WNT receptor 2)
- WNT5A (Wnt family member 5A)
- OFD1 (OFD1 centriole and centriolar satellite protein)
- GRIP1 (glutamate receptor interacting protein 1)
- C2CD3 (C2 domain containing 3 centriole elongation regulator)
- RIPK4 (receptor interacting serine/threonine kinase 4)
- DYNC2I1 (dynein 2 intermediate chain 1)
- MCTP2 (multiple C2 and transmembrane domain containing 2)
- WDR35 (WD repeat domain 35)
- IFT80 (intraflagellar transport 80)
- NXN (nucleoredoxin)
- DYNC2H1 (dynein cytoplasmic 2 heavy chain 1)
- FRAS1 (Fraser extracellular matrix complex subunit 1)
- DDX59 (DEAD-box helicase 59)
- DYNC2I2 (dynein 2 intermediate chain 2)
- CEP120 (centrosomal protein 120)
- FREM2 (FRAS1 related extracellular matrix 2)

Score below 0.1, mostly text-mined (1):
FLNA
